GTEx Testis 20-29 vs 50-59
Homo sapiens, Harmonizome dataset GTEx Tissue-Specific Aging Signatures

aging signature described by "GTEx [Tissue] [Background Age] vs [Sample Age]" (Genotype Tissue Expression)

Set type: tissue sample
Association: gene-tissue sample associations by differential expression of gene across tissue samples
Measurement: gene expression by RNA-seq

Increased expression (57):
- PTCHD4 (patched domain containing 4)
- CXCL13 (C-X-C motif chemokine ligand 13)
- COL4A6 (collagen type IV alpha 6 chain)
- NALCN (sodium leak channel, non-selective)
- MFAP5 (microfibril associated protein 5)
- EDA2R (ectodysplasin A2 receptor)
- C16orf89 (chromosome 16 open reading frame 89)
- LTBP2 (latent transforming growth factor beta binding protein 2)
- CACNA1D (calcium voltage-gated channel subunit alpha1 D)
- RSAD2 (radical S-adenosyl methionine domain containing 2)
- PHLDA3 (pleckstrin homology like domain family A member 3)
- ADAMTSL2 (ADAMTS like 2)
- GRTP1 (growth hormone regulated TBC protein 1)
- KLHDC8A (kelch domain containing 8A)
- SFRP2 (secreted frizzled related protein 2)
- IFI44L (interferon induced protein 44 like)
- XAF1 (XIAP associated factor 1)
- TPSG1 (tryptase gamma 1)
- HAUS7 (HAUS augmin like complex subunit 7)
- CYS1 (cystin 1)
- OBSCN-AS1 (OBSCN antisense RNA 1)
- CD69 (CD69 molecule)
- MFAP4 (microfibril associated protein 4)
- HTRA1 (HtrA serine peptidase 1)
- TMEM119 (transmembrane protein 119)
- PRKAR1B (protein kinase cAMP-dependent type I regulatory subunit beta)
- COL16A1 (collagen type XVI alpha 1 chain)
- SELENOO (selenoprotein O)
- VWCE (von Willebrand factor C and EGF domains)
- GREM2 (gremlin 2, DAN family BMP antagonist)
- ACTA2-AS1 (ACTA2 antisense RNA 1)
- CDH11 (cadherin 11)
- CMKLR1 (chemerin chemokine-like receptor 1)
- IL15 (interleukin 15)
- IL17REL (interleukin 17 receptor E like)
- HCST (hematopoietic cell signal transducer)
- TM4SF18 (transmembrane 4 L six family member 18)
- ZMAT3 (zinc finger matrin-type 3)
- DPEP1 (dipeptidase 1)
- LMO3 (LIM domain only 3)
- ERICH1 (glutamate rich 1)
- MEOX1 (mesenchyme homeobox 1)
- MRC2 (mannose receptor C-type 2)
- RASGRF2 (Ras protein specific guanine nucleotide releasing factor 2)
- C11orf21 (chromosome 11 open reading frame 21)
- LINC02898 (long independently transcribed non-coding RNA 2898)
- WNT4 (Wnt family member 4)
- KIAA1755 (KIAA1755)
- MAP4K1 (mitogen-activated protein kinase kinase kinase kinase 1)
- LAG3 (lymphocyte activating 3)
- AEBP1 (AE binding protein 1)
- ACSBG1 (acyl-CoA synthetase bubblegum family member 1)
- LAMC3 (laminin subunit gamma 3)
- CBLN4 (cerebellin 4 precursor)
- ENTPD8 (ectonucleoside triphosphate diphosphohydrolase 8)
- PDE5A (phosphodiesterase 5A)
- PON1 (paraoxonase 1)

Decreased expression (8):
ZNF93, VLDLR, LINC00911, LOC102724710, IRF2-DT, ADGRL3, AMPH, ELSPBP1
